Organism: Mus musculus
Source: miEAA, GO Annotations indirect mature

microRNAs (3):
mmu-miR-325-3p, mmu-miR-19a-3p, mmu-miR-19b-3p

microRNA set: gap junction-mediated intercellular transport (GO:1990349)
